Set: rps10
Organism: Homo sapiens
Source: Harmonizome dataset GeneRIF Biological Term Annotations
Set type: biological term
Association: gene-biological term associations from literature-supported statements describing functions of genes
Measurement: association by literature curation
ribosomal protein S10. Ribosomes, the organelles that catalyze protein synthesis, consist of a small 40S subunit and a large 60S subunit. Together these subunits are composed of 4 RNA species and approximately 80 structurally distinct proteins. This gene encodes a ribosomal protein that is a component of the 40S subunit. The protein belongs to the S10E family of ribosomal proteins. It is located in the cytoplasm. Variable expression of this gene in colorectal cancers compared to adjacent normal tissues has been observed, although no correlation between the level of expression and the severity of the disease has been found. As is typical for genes encoding ribosomal proteins, there are multiple processed pseudogenes of this gene dispersed through the genome. Alternate splicing results in multiple transcript variants that encode the same protein. Naturally occurring read-through transcription occurs between this locus and the neighboring locus NUDT3 (nudix (nucleoside diphosphate linked moiety X)-type motif 3).[provided by RefSeq, Feb 2011] (NCBI Entrez Gene Database, 6204)

Genes (2):
- RPS26 (ribosomal protein S26)
- RPS10 (ribosomal protein S10)
